# Pfas

Organism: Mus musculus
Source: miEAA, miRTarBase mature

microRNAs (17):
- mmu-miR-665-3p
- mmu-miR-329-3p
- mmu-miR-298-5p
- mmu-miR-532-5p
- mmu-miR-1195
- mmu-miR-3089-5p
- mmu-miR-1199-5p
- mmu-miR-876-5p
- mmu-miR-511-5p
- mmu-miR-709
- mmu-miR-1946a
- mmu-miR-546
- mmu-miR-467f
- mmu-miR-363-5p
- mmu-miR-466f-3p
- mmu-miR-466i-3p
- mmu-miR-362-3p
